# arginine catabolic process to glutamate (GO:0019544)

Organism: Mus musculus
Source: miEAA, GO Annotations indirect mature

microRNAs (1):
- mmu-miR-181a-5p
